Organism: Homo sapiens
Source: Harmonizome dataset GAD Gene-Disease Associations
Set type: disease
Association: gene-disease associations curated from genetic association studies
Measurement: genetic association by data aggregation from genome-wide association and other genetic association studies

Genes (8):
ETS1, IKZF1, NFE2L2, RASGRP3, SLC15A4, SPP1, TGFB1, TNIP1

Gene set: lupus erythematosus, systemic; lupus nephritis; nephritis sle; systemic lupus erythematosus
disease cluster belonging to disease group immune (Genetic Association Database)
